Organism: Homo sapiens
Source: Harmonizome dataset Achilles Cell Line Gene Essentiality Profiles
Set type: cell line
Association: gene-cell line associations by sensitivity of cell line to gene knockdown
Measurement: relative cell proliferation

Increased fitness (380):
PDHA2, PRKDC, APOBEC3F, PFAS, INSM2, CENPN, YWHAQ, GRIN3A, ELP4, MAN2A2, GPR143, SLC35H1, SLC10A4, NIT1, CTR9, RAB23, ITGB3BP, EMSY, TLE5, P2RX2, DRAP1, TUBG1, NFKBIA, EID2, ATCAY,
CBR3, SEPTIN3, IQGAP1, ZNF345, ABCB9, NME6, LRP1B, MDK, PCDHGA11, HES6, IGSF8, IMPG2, SPATA8, UBE3B, POLR2I, TNIP1, ZNF573, SLC34A3, SLC6A20, NCBP1, MXD4, CYP2A13, ZNF781, SLC34A2, KLF10,
MLLT1, DUSP18, ANK1, FOXP2, CCL25, ZNF708, OPN4, SBNO1, CBLIF, ARL2-SNX15, RSPH1, RNF138, DHX15, PPP1R14C, CDA, CWC15, UCP3, ATP5PD, ZNF792, ZNF45, PTGS2, NQO1, ZFX, DNAJB12, IL21,
ATP1B1, GSTP1, NUB1, CYP3A4, INSRR, C1orf87, KAT2B, GNG7, YWHAB, IRF4, CSTB, FCGBP, OGFR, GRHL2, RDH8, LEP, FBXO24, PTPRM, CRNN, WNT10B, PHF5A, SCN1B, BCL2, ZNF22, DLL3,
ISL1, SLC14A2, SLC2A3, SCUBE3, SCO2, PLK4, BRAF, ITGA9, ADRA1B, SLC26A6, DHX29, ILF3, CD72, GPR119, SLITRK5, DEGS1, ZNF780B, CLK1, EXOSC2, OR1S1, PRPF6, PAQR4, STON1-GTF2A1L, B3GAT3, FIP1L1,
UBR2, PTGS1, ATN1, UBE2J1, KAT6A, RNF145, VPS13D, RERG, EEF1D, OR52L1, CAPN2, KCNN1, TSPAN17, CLCA4, GAP43, SLC7A5, WDR44, TXNDC8, EIF2B2, LHB, RAD17, RICTOR, WDR33, ANAPC5, USP39,
OR2T5, PCDHB4, NPTX2, WDR54, ZNF16, KIF5B, KIR3DS1, PVR, PPP2R2D, RNASE8, SYCP2L, TLR5, CLK2P1, MTFMT, PI4KB, MED12, POLM, ZNF382, F3, PARP10, L3MBTL2, MICAL2, RYK, AWAT2, RPGRIP1,
SPINK2, SYT7, ZNF599, SMARCA4, ARSA, SEMA7A, DRD2, PLRG1, PRPF3, RHOJ, GSK3A, GMIP, STX4, HBG1, CD81, S100A7A, PSMD14, CYP51A1, PAX4, PPP6C, HSD17B11, TPR, MED19, ARPC1A, PDAP1,
CCNL1, NUCKS1, RAB20, HOMEZ, TEAD3, TPO, CUL1, UQCRQ, PRKAR2A, PRKAB2, ACP7, SCRT1, TIRAP, PAQR5, OR1B1, F11R, ST6GALNAC6, ABCC8, NHLH2, LIPE, IL1RAP, SPSB1, S1PR2, DPEP2, VANGL1,
DYNLL1, UROD, TTF2, ACTR3B, KRT17, ERCC8, H4C16, SLC30A9, SDHC, PAF1, OGFOD1, RHOB, ACACB, CD209, ZNF213, SLC12A2, LSM4, LAMP1, CAMK1G, NSMCE1, HSD11B2, PPP1R8, CDH7, RBM17, VPS11,
KRT7, PIK3CD, OR1S2, KNDC1, MYO18A, GLS, SENP8, INA, GPR65, TAF2, TNFSF15, LRCH4, HUWE1, RNF113A, HK3, RNF39, FRAT1, ZNF432, HNRNPA1L2, EIF2B3, GNB1L, RNF148, PCDHAC1, SLC29A3, PRPF38B,
PKMYT1, SQOR, ALDOC, KIF16B, PPP2R2A, OR2L13, ADPRHL1, SLC25A23, LARGE1, SLC10A3, AMDHD1, ACLY, PGP, CD248, OIP5, FDPS, CCNG1, UBL4A, INPP5F, NDUFB7, MBOAT7, FBXO17, PLXND1, MYH9, NAPG,
GPR174, PNP, FGF8, ERBIN, CCDC71, FREM1, RAD9A, KCNE1, ZNF701, GZMM, SUPT5H, OPA3, XAB2, CEBPD, CENPF, RNASE6, PSMD3, PBX1, CCNDBP1, TCEA1, HLA-DQB2, DNAJC7, TBC1D25, DIAPH2, ACADL,
PROC, ACO2, DDB2, BIRC2, ART5, RGS11, OR2G3, SLC35D4, SOAT2, CCL5, SMC1A, C17orf75, SLC5A11, PAFAH1B1, DSG1, SRP19, FBXW2, SRSF8, MFSD11, USP17L5, ZFP36L1, AP1S2, SUPT6H, CUL9, ZBTB17,
RHOQ, IDH3B, MT1F, RAB17, MAPK9, NPRL2, SNX15, SON, KIF5A, BTK, MAP3K21, TIMM8A, ZNF440, WFDC10B, RBP2, PKD2L1, NPC1, PCDHGA10, GGPS1, RPS15A, TFCP2L1, SLC25A15, TRIM6, GATAD2A, KRT1,
NDUFA1, KRT4, SDR9C7, ASGR1, TM9SF3

Decreased fitness (362):
SLC10A2, MAST4, ZNF787, TSHZ3, STYX, CLIC2, DNAJB4, HDGFL3, H2AJ, LOC390877, NID1, PLA2G4C, FPGT, PEX12, LAMA2, ADRM1, ATXN10, NRGN, S100B, FGF12, TAS2R1, ADAM28, ELP1, GRIN2B, ZNF420,
NCBP3, RPL22, SLCO1B7, ASAH2, CTSB, ALPG, SLC17A5, CLASP2, TMED7-TICAM2, NGF, ARL9, SLC12A8, E2F3, ABLIM1, ALG6, NDN, ATP6V0A4, HTR7, HEMK1, CHEK2P2, SMPD3, CAP2, SLC34A1, FBXW4P1, COX6B2,
PGF, UBE4B, ZNF358, IL7, HYOU1, TPMT, PRKCE, DUXA, MAGI1, EPAS1, KITLG, IL10RB, CAPN9, TICAM2, PCDHB10, FPGS, BRI3, PRKY, SOCS4, PLAG1, COL7A1, GPR22, CCNB1, ID4, B4GALNT4,
ALG5, PAK5, EMX2, DCX, SYNRG, CCNE2, TRA2A, MIB2, KCNJ10, GALNT4, TMC7, PSEN1, INKA2, WNT1, PTGR2, CRK, IFNK, POLA2, BTF3, ATP2C1, ENPP6, ADAMTS9, MAP3K2, ANKRD29, HSDL1,
POU2AF1, GCNT2, OAT, MED17, ORM1, CDX4, HMGN1, H2BC3, BNC2, GPR75, MELTF, CREG1, SEC62, USP1, PEBP1, KCTD8, PITRM1, SIN3B, LEFTY2, NRG1, EGLN1, H1-8, SRD5A1, FAT2, TNS1,
ACRBP, SNTB2, NONO, IL31RA, MNAT1, ANXA8L1, TPM2, HPCA, GRM5, MTM1, KCNE2, DUS1L, CRY1, SYNJ2, NAA25, ZNF569, SIRT5, CUL3, PGK2, CYP4A22, ASF1B, HOMER2, DNAI7, CNDP2, GRK2,
TGM5, ONECUT1, MLH1, M6PR, PHF3, POC1B-GALNT4, RIT1, ITPK1, SHOX, DPP8, RMC1, SNRNP70, CADM3, NKIRAS2, ABCA7, HOXC10, SLC30A7, RPS6KA3, TANK, TCEAL1, KLRC3, PPP1R16A, HESX1, PTH2R, ERVW-1,
ZNF423, HOXB4, ARSL, RECQL4, GDF15, SIRPA, SARS1, TRHR, PLD6, H2BC11, TMEM126B, PBK, GLUD1, EED, PMS2, ZNF689, MGAT4C, HIBCH, ABCA6, RHAG, PDF, PPID, ZNF48, IKZF5, NEB,
MAPK14, SLC2A9, SRSF4, ADAM22, ZBTB16, VTI1A, ZSCAN4, DMTF1, IL20, LAMA3, KCNH8, GARS1, FOXH1, BTAF1, STX17, ZBTB40, HIVEP1, GPA33, CPA2, CLCA3P, EIF2AK2, CLN8, SP4, RABGGTA, ASMTL,
MGMT, AADAT, TRNT1, ZNF684, TRPV2, IL2RB, ADAM29, TRIM7, LUZP4, GMPS, HMGN2, C11orf24, SERPINB12, ANXA3, GABRA3, POU2F3, FLT1, IARS1, GDF10, FTH1P3, EME1, ZNF77, AKT2, MAP3K13, GBA1,
ATP6V0E1, RASL10A, PPP1CB, ANP32E, WWOX, ZNF436, CSGALNACT1, MAP7D1, ZP3, RNF181, DHRS4L1, PIAS3, MYBL1, CPT1B, USP9X, GNAQ, IVNS1ABP, ALDH3B2, UBE2G1, NAMPT, DHRS13, JAK3, GNA13, MDH1, NLGN1,
PPP1R7, CYP24A1, HMGCS1, ACSM1, E2F1, MORF4L1, NOD2, CELF2, ZNFX1, ABHD16A, GCH1, EFCAB3, G2E3, ACOX3, ZNF556, RASA1, FGD1, VAPA, PLAGL1, NCAPD2, ZFYVE9, POMGNT1, GUCA2A, ZNF587, CD4,
ZMYND11, MBD1, ING2, PKN3, SNRPA, FOXS1, OLFML2B, PPT2, ZNF600, ADAMTS10, ZNF619, CYB5R3, EIF4B, KCNT2, PXK, PARP6, PCDHB11, NFATC2, EFEMP2, CHN1, MYLK3, PLA2G6, TUBD1, DTX2, H3C10,
ANPEP, HCN1, TAMALIN, CLEC3B, GNGT2, INPP5D, KCNJ9, H1-10, LAMB3, JMJD7-PLA2G4B, ABHD2, B4GALT2, KCNJ8, TNFRSF13C, SKI, AGA, WFIKKN2, ADNP, MIS18BP1, FABP1, PLCZ1, DLD, NUDT6, PIK3CB, BMP2,
ELF1, MSC, HASPIN, PRKAR1A, OVCA2, MBD2, FOXK1, CLASRP, MAP2K4, PRKX, ZNF711, PIAS4

Gene set: LN235
Human glioblastoma cell line. (BRENDA Tissue and Enzyme Source Ontology, BTO_0004448)
